calcidiol 1-monooxygenase activity (GO:0004498)
Homo sapiens, miEAA, GO Annotations indirect mature

microRNAs (20):
hsa-miR-1292-5p, hsa-miR-2682-5p, hsa-miR-449c-5p, hsa-miR-4311, hsa-miR-4290, hsa-miR-18a-3p, hsa-miR-6758-5p, hsa-miR-548au-3p, hsa-miR-6894-3p, hsa-miR-6882-3p, hsa-miR-1178-5p, hsa-miR-6856-5p, hsa-miR-5681a, hsa-miR-8059, hsa-miR-31-5p, hsa-miR-1827, hsa-miR-34b-5p, hsa-miR-4471, hsa-miR-26b-5p, hsa-miR-16-5p
